# positive T cell selection

Organism: Homo sapiens
Source: Gene Ontology annotations
Aspect: biological process
Evidence codes: IEA electronic annotation; ISS sequence or structural similarity

The process of sparing immature T cells which react with self-MHC protein complexes with low affinity levels from apoptotic death.

Genes annotated directly (1):
- THEMIS (thymocyte selection associated): involved in, ISS; IEA

Further genes annotated to more specific terms (23):
- TOX (thymocyte selection associated high mobility group box)
- STAT3 (signal transducer and activator of transcription 3)
- MTOR (mechanistic target of rapamycin kinase)
- CTSL (cathepsin L)
- SOCS3 (suppressor of cytokine signaling 3)
- FOXP3 (forkhead box P3)
- IL6R (interleukin 6 receptor)
- SHH (sonic hedgehog signaling molecule)
- IL6ST (interleukin 6 cytokine family signal transducer)
- IL6 (interleukin 6)
- CD3E (CD3 epsilon subunit of T-cell receptor complex)
- TBX21 (T-box transcription factor 21)
- SLAMF6 (SLAM family member 6)
- NFATC3 (nuclear factor of activated T cells 3)
- CD3G (CD3 gamma subunit of T-cell receptor complex)
- IRF4 (interferon regulatory factor 4)
- JAK1 (Janus kinase 1)
- SPN (sialophorin)
- LY9 (lymphocyte antigen 9)
- ZAP70 (zeta chain of T cell receptor associated protein kinase 70)
- ZFPM1 (zinc finger protein, FOG family member 1)
- BATF (basic leucine zipper ATF-like transcription factor)
- CD3D (CD3 delta subunit of T-cell receptor complex)

Identifier: GO:0043368
Synonyms: positive T lymphocyte selection; positive T-cell selection; positive T-lymphocyte selection
Parent terms: is a T cell selection
Child terms with annotated genes: CD4-positive or CD8-positive, alpha-beta T cell lineage commitment (18); positive thymic T cell selection (6)
